# Learned helplessness

Organism: Homo sapiens
Source: miEAA, MNDR precursor

microRNAs (7):
hsa-mir-141, hsa-mir-182, hsa-mir-183, hsa-mir-200a, hsa-mir-200b, hsa-mir-200c, hsa-mir-96
